FYPO:0010083
Schizosaccharomyces pombe, PomBase single-locus phenotype annotations

Identifier: FYPO:0010083

Genes whose perturbation gives this phenotype (1):
- SPOM_SPCC70.04C (uncharacterized protein): npr1+ (wild_type, Overexpression, Western blot assay) PMID:41917004
